GO term: lymphocyte activation
Species: Gallus gallus
Database: Gene Ontology annotations
Description: A change in morphology and behavior of a lymphocyte resulting from exposure to a specific antigen, mitogen, cytokine, chemokine, cellular ligand, or soluble factor.
Identifier: GO:0046649
Parent terms: is a leukocyte activation
Child terms with annotated genes: establishment of lymphocyte polarity (2); immunological synapse formation (3); lymphocyte activation involved in immune response (33); lymphocyte differentiation (95); natural killer cell activation (25); T cell activation (146); B cell activation (50); lymphocyte proliferation (9)
Aspect: biological process
Evidence codes: IEA electronic annotation

Genes annotated directly (1):
- SLC39A6 (solute carrier family 39 member 6): involved in, IEA

Further genes annotated to more specific terms (183):
FYN, THEMIS, A0A8V0YZA1, CD74, LOC124416945, BLEC1, IKZF1, STOML2, A0A8V0X4T0, IFNW1, CD4, MSN, A0A8V0YZX2, YLEC50, EPHB2, GLI3, CD28, LOC121106949, LOC100857817, LOC121106480, JAG2, NHEJ1, A0A8V0YZN7, LOC124417056, A0A8V0YIQ0,
TOP2B, PDCD5, ADAM17, ZBTB46, STX11, A0A8V0YZS7, PDP2, EOMES, CD8A, PCASP1, A0A8V0X6W0, A0A8V0Z7M0, LCK, A0A8V0XY91, LOC107053324, NLRC3, ZNF131, SH2D1A, TPD52, PLXNA1, FADD, IRF4, A0A8V0Z0H2, RNF8, A0A8V0YIF6,
PIK3CD, CD79B, LOC121113234, IKZF3, A0A8V0YZP4, LAT2, LOC121113327, LOC107049158, TRAF2, A0A8V0XA14, TOX, LOC768614, A0A8V0XE51, CD81, LEPR, LOC121113331, CD40, YLEC12, LOC121106473, PIK3R1, ASCL2, ADA, PTPRC, RELA, BANK1,
A0A8V0XS33, CRTAM, LOC776018, LMBR1L, KIT, LOC107050724, ATF2, A0A8V0XN35, A0A8V0X8L8, A0A8V0Z212, YLEC46, CDH17, TNFSF8, RAB7L1, A0A8V0YZ20, YLEC8, A0A8V0Y5K4, A0A8V0XU73, YLEC62, ANXA1, PTPN6, TBX21, YY2, HSPD1, NFKBIZ,
A0A8V0Z6S0, IFNKL1, SCRIB, A0A8V0X6J6, PECAM1, RBX1, ZFP36L2, ITK, PHB2, SHH, LOC100858177, SMC4, RABL3, RAG2, ADGRG3, A0A8V0X4K5, FLT3, A0A8V0YTA4, MTOR, CD38, CHD7, GATA3, CD3E, A0A8V0YZX3, LOC107049168,
YLEC44, NOC4L, CD276, BCL6, A0A8V0Z0Z1, CTPS1, LFNG, CD40LG, CD3D, NFIL3, ZAP70, LOC101747821, A0A8V0Y5L9, RASGRP1, GPHRB, DLL4, EMP2, BLEC3, KIAA1841, NBN, CD244, YLEC53, MYB, LOC121113333, CD2,
LOC396098, CD48, USP44, SLA2, CUL4A, SEMA6D, PRF1, LOC107053306, LOC121106526, RHOH, LOC121110778, ZBTB7B, KMT2A, CXCR5, ENTPD7, TREM2, PRKCB, STAT4, SH2D6, IFNA3, IL10, RSAD2, HDAC4, A0A8V0X6W5, FOXN1,
LOC121110775, IL18, RAG1, SH2D2A, IL12B, LOC121113232, PRR7, GRB2
